Organism: Homo sapiens
Source: Enrichr library DisGeNET
Set type: genes associated with a disease
Resource: https://www.disgenet.org

Genes (21):
- CCND1 (cyclin D1)
- KRAS (KRas proto-oncogene, GTPase)
- EIF4E (eukaryotic translation initiation factor 4E)
- CDKN1B (cyclin dependent kinase inhibitor 1B)
- EZR (ezrin)
- ASS1 (argininosuccinate synthase 1)
- DCN (decorin)
- FUS (FUS DNA/RNA binding protein)
- MMP9 (matrix metallopeptidase 9)
- DCBLD2 (discoidin, CUB and LCCL domain containing 2)
- CDK2AP1 (cyclin dependent kinase 2 associated protein 1)
- SKP2 (S-phase kinase associated protein 2)
- GNAS (GNAS complex locus)
- TP53 (tumor protein p53)
- SEMA6A (semaphorin 6A)
- ALDH1A1 (aldehyde dehydrogenase 1 family member A1)
- CREB3L1 (cAMP responsive element binding protein 3 like 1)
- CHSY1 (chondroitin sulfate synthase 1)
- MET (MET proto-oncogene, receptor tyrosine kinase)
- CIB1 (calcium and integrin binding 1)
- CREB3L2 (cAMP responsive element binding protein 3 like 2)

Set: Fibromyxosarcoma
